Organism: Homo sapiens
Source: Harmonizome dataset GO Biological Process Annotations 2015
Set type: biological process

Genes (17):
- ACACA (acetyl-CoA carboxylase alpha)
- ACACB (acetyl-CoA carboxylase beta)
- ACOT7 (acyl-CoA thioesterase 7)
- COASY (Coenzyme A synthase)
- DCAKD (dephospho-CoA kinase domain containing)
- PANK1 (pantothenate kinase 1)
- PANK2 (pantothenate kinase 2)
- PANK3 (pantothenate kinase 3)
- PANK4 (pantothenate kinase 4 (inactive))
- PAPSS1 (3'-phosphoadenosine 5'-phosphosulfate synthase 1)
- PAPSS2 (3'-phosphoadenosine 5'-phosphosulfate synthase 2)
- PPCDC (phosphopantothenoylcysteine decarboxylase)
- PPCS (phosphopantothenoylcysteine synthetase)
- SLC26A1 (solute carrier family 26 member 1)
- SLC26A2 (solute carrier family 26 member 2)
- SLC35B2 (solute carrier family 35 member B2)
- SLC35B3 (solute carrier family 35 member B3)

Gene list: nucleoside bisphosphate biosynthetic process
The chemical reactions and pathways resulting in the formation of a nucleoside bisphosphate, a compound consisting of a nucleobase linked to a deoxyribose or ribose sugar esterified with one phosphate group attached to each of two different hydroxyl groups on the sugar. (Gene Ontology, GO_0033866)
Link: http://amigo.geneontology.org/amigo/term/GO:0033866
